Gene list: Hereditary pediatric Behcet-like disease ORPHA:476102
Species: Homo sapiens
Database: Enrichr library Orphanet Augmented 2021
Set type: genes associated with a disease
Resource: http://www.orphadata.org/

Genes (101):
ADGRE5, ALOX5AP, APOBEC3G, APOL3, ARHGAP30, ARHGDIB, ARID5A, B2M, BCL2A1, BIRC3, CARD16, CASP1, CASP4, CASP8, CCL3, CCL4, CCL4L2, CCR7, CD48, CD69, CSRNP1, CTSS, CXCL8, CYTIP, DAPP1,
ELF1, EPSTI1, EVI2B, FCMR, GBP1, GBP2, GBP5, GPR132, GPR183, HCLS1, ICAM1, IFIH1, IL2RG, IL4R, IL7R, IRF1, ISG20, ITGB2, ITGB7, JUNB, KLF6, LAPTM5, LPXN, LSP1, MAP3K8,
MYO1G, NFKB1, NFKB2, NFKBIA, NFKBIZ, NLRC5, NMI, OAS2, OSM, P2RY10, PARP12, PHF11, PLK3, PRDM1, PSMB8, PSMB9, PTGER4, PTPN22, RAC2, RASSF5, RELB, RIPK3, SAMD9, SAMD9L, SAMSN1,
SELPLG, SLAMF1, SLAMF7, SP100, SP110, SP140, SP140L, SRGN, STAT5A, STK17B, STX11, TAGAP, TAP1, TAPBPL, TCIRG1, TLR1, TNF, TNFAIP3, TNFAIP8, TNFRSF14, TNFSF8, TRAF1, TRIM38, UBA7, ZC3H12A,
ZFP36
